Top 500 up genes for SARS-CoV-2 infection in Rhesus macaques at Group 3 dose in PBMCs at 14 DPI from GSE156701
Homo sapiens, Enrichr library COVID-19 Related Gene Sets 2021

Study: GSE156701
Set type: gene sets from coronavirus studies: infection signatures, host interactors and screen hits
Resource: https://maayanlab.cloud/covid19/

Genes (466):
KLRC1 FRYL SLC4A7 RNF152 SLC25A38 UBAC1 CLSTN1 SFRP4 CRISP3 GTF3C1 TRAPPC10 NAP1L5 ALDH1L1 NSUN3 OLFM4 PCED1B HDAC11 RGS9 TMCC2 EPB41 IGFBP5 TNFRSF18 VPS13A PIN4 TOP2B
TTF2 BNIP3L WNK1 TM4SF5 TESC IKZF2 GCNT2 CBX5 ZER1 RPS15A RPL41 GATA1 FECH POC1B TTC21B STOM CR1L TRRAP SESN3 COX7A2 PDP2 MADD SETD1A ALDH6A1 HTT
SOX6 P4HTM LTF ZNF202 GYPA TPM1 MYCBP2 GLRX5 BRD3 CD52 BCL9L GPX1 GAB1 SLC7A5 NPRL3 EOMES EPOR ANKRD6 MCCC2 GPC1 WWTR1 BACE2 TRIB2 DDB1 THOC2
MACF1 SV2A DNMT1 TFRC RPS27 NFIA ASCC2 FBXO9 TM7SF2 PRSS57 POLR1E DNTT TGM2 CDKN1C BPGM HIVEP2 PDCD11 DUSP4 S1PR5 SNCA SKA2 RAB3IL1 P2RX7 PAQR9 ISCA1
LAS1L TRIM37 RNF11 MYEF2 TMEM183A UROS TPX2 CUX2 CCDC120 CHD3 TNS1 MPST SLC16A10 DEFA3 CTTNBP2 RWDD3 PGA4 R3HDM4 RPS7 DSC3 DBN1 RPS29 DYNC1H1 TSPO2 ZMAT2
PRG2 MYL4 PC SPN ATAD2 ACACA JOSD2 ANAPC1 VPS13C RPL11 TUBB2A P2RY14 CABLES1 RGS12 PALLD RPS24 ACSM3 RAMP2 SSRP1 ANXA6 VWF ARHGAP21 FOXO3 TCF7L2 CYP27A1
GZMB DBI YOD1 GLDN SPTAN1 FGFBP2 RPS23 PRKDC TSSK3 RIOK3 RPS3A SLC25A39 UCP2 PTPMT1 PCDH1 NFATC2 UBASH3B PRF1 HNRNPUL2 ADD2 ASPM FRMD4A ENG MAN2A1 UBE2O
NCAPH PLD4 UBASH3A LTBP4 PTGDR2 CTSG COX7B RPL26 MOB1B DMXL1 KEL ALOX15 PARP1 AK9 ZNF777 GMDS YLPM1 HSD11B1L AMIGO1 TFDP2 NFIX TSTD2 TMEM245 PCM1 ZBTB38
GADD45A SLC6A9 THBS4 BAZ1B SH2D1A BCOR ITGA6 CD3D MVK CCDC136 SLC4A11 SIGIRR E2F2 LARP1 CA2 WDR81 PFDN5 PTGS1 MKI67 TPR CENPV GPR160 NOSTRIN NKG7 MRPS21
SCAF4 CX3CR1 IBTK KCNAB3 NUCLEOLIN GZMM POLA1 MRPL33 SLC2A1 GPAM FKBP8 FHDC1 SAMD3 PSMG4 GFI1 CAD SPECC1 HECTD4 MBNL3 UBOX5 AHR DLGAP5 FN3K NUDT4 TTC39A
ITLN1 RBM38 DPP4 ITGAL CDCA2 ESYT1 MNAT1 PLVAP PRDX2 PRR5L MPP2 DCAF12 USP9X BLVRB NRIP3 BMP2K NFATC3 MRPL47 AQP1 EPX RPS17 RPL9 TIMP3 TMOD1 MXI1
UTRN CNTROB SSBP3 BCL2L1 ALAS2 KIF15 HIPK1 GATA3 DNAI2 ATG14 DCLRE1A NUSAP1 CD109 SYNE2 ASAP3 MS4A2 HUWE1 ITGA4 TBX21 GTF2I PCOLCE2 MPHOSPH8 REEP6 PSMD9 AHSP
PBDC1 EPN2 RRBP1 TNNI3 ICAM4 LAG3 LIPT1 CCDC15 RNF112 ARHGAP22 SLC43A1 MCM2 SRSF5 PLEKHG2 MPO YPEL4 TECTA USP24 FBXL15 MAN1A1 TRIM58 XPO7 TRIM59 HMBS IFT20
PDE4D NUCKS1 SIN3A PAOX EPB42 NDUFAF2 ZNF423 ANK1 ELFN2 CLC RNF10 TAL1 RBM19 EP400 PTS RBM28 ETS1 BCL11B DYNLRB2 SYNE1 MYO6 KLRC3 S100A16 GATA2 NMUR1
RSBN1 TMEM14B SYTL2 CSF1 RPS20 RNF212 CDK5RAP2 TAF1 ERMAP CCND2 UBXN6 PHLPP2 EIF3A HEG1 GZMA SLFN14 EIF4G1 RUNDC3A PRKCA BABAM1 ELK4 EIF2AK1 ZBTB8A HBM PET117
POM121C RAP2A TBCEL PPFIBP1 NUDT1 SLC16A1 PRTN3 WDR11 CTSW CEP164 TNIK CD4 JAKMIP2 CLIC2 COXFA4 FRRS1 SPTA1 EIF5B ZAP70 DCUN1D1 NEK1 EEF2K CCDC167 FBXO7 RPGRIP1
TMSB15B GTSE1 ALAD HYAL3 MICAL2 ELANE IFIT1B SLAMF7 ZNF585A MS4A7 METAP2 BSG RANBP10 RCAN3 ARL4A PKHD1L1 PPM1A IKZF3 PIK3R4 CALCOCO1 HERC2 NCOR2 DEFA1 GPX4 DNAJC6
TRAK2 RAPH1 PRG3 XK MDC1 FKBP10 GOLIM4 PDCD10 TOP2A SLC25A42 HCFC1 ARHGEF12 SIM2 SPTBN1 WDR7 KLRB1 NEDD4L MAP3K4 RPL34 SYNM FZD4 RPL27A COX6C RPL23 MIMS2
SNRPE SUPT16H SLC4A1 CA11 PRPF8 GFRA2 ZNF572 IFFO2 WNT11 IFRD2 KIF11 OSBPL7 PBX1 DICER1 NDUFB2 STIM1
